polycystic liver disease 4
Homo sapiens, Alliance of Genome Resources disease annotations

A liver disease characterized by adult-onset of liver cysts arising from the bile duct epithelium that has material basis in heterozygous mutation in the LRP5 gene on chromosome 11q13.

Identifier: DOID:0060977
Synonyms: PCLD4; polycystic liver disease 4 with or without kidney cysts
Parent terms: is a polycystic liver disease
Evidence codes: IAGP association of genotype and phenotype

Associated genes (1):
- LRP5 (LDL receptor related protein 5): implicated, IAGP
